Organism: Caenorhabditis elegans
Source: Alliance of Genome Resources curated wild-type expression

Genes expressed here (11):
- apx-1 (Anterior pharynx in excess protein 1;Delta-like protein;EGF-like domain-containing protein): (Nematoda Life Stage, RNA in situ) PMID:8674418
- ftt-2 (14-3-3 domain-containing protein;14-3-3-like protein 2): (Nematoda Life Stage, RNA in situ) PMID:9171285
- gld-1 (Female germline-specific tumor suppressor gld-1): (Nematoda Life Stage, RNA in situ) PMID:8948583
- glp-1 (glp-1/Notch intracellular domain): (Nematoda Life Stage, immunohistochemistry) PMID:8168128
- inx-3 (Innexin-3): (Nematoda Life Stage, immunohistochemistry) PMID:12679112
- mes-3 (Polycomb protein mes-3): (Nematoda Life Stage, immunohistochemistry) PMID:11729149
- mrg-1 (Mortality factor related protein 1): (Nematoda Life Stage, immunohistochemistry) PMID:17215300
- nhr-2 (Nuclear hormone receptor family member nhr-2): (Nematoda Life Stage, immunohistochemistry) PMID:9133437
- plp-1 (Transcriptional activator plp-1): (Nematoda Life Stage, immunohistochemistry) PMID:19084000
- scc-1 (Sister chromatid cohesion protein 1): (Nematoda Life Stage, immunohistochemistry) PMID:12808038
- sun-1 (Sun domain-containing protein 1): (Nematoda Life Stage, immunohistochemistry) PMID:15100407

Structure: ABal
embryonic cell
Identifier: WBbt:0006110
Parent terms: is a embryonic cell
